GO term: DNA damage checkpoint signaling
Species: Danio rerio
Database: Gene Ontology annotations
Description: A signal transduction process that contributes to a DNA damage checkpoint.
Identifier: GO:0000077
Synonyms: DNA damage checkpoint; signal transduction involved in DNA damage checkpoint
Parent terms: is a DNA integrity checkpoint signaling; is a signal transduction in response to DNA damage
Child terms with annotated genes: mitotic DNA damage checkpoint signaling (17)
Aspect: biological process
Evidence codes: IBA biological aspect of ancestor; IDA direct assay; IEA electronic annotation; IMP mutant phenotype; ISS sequence or structural similarity

Genes annotated directly (8):
- cep63 (centrosomal protein 63): involved in, ISS
- rhno1 (RAD9-HUS1-RAD1 interacting nuclear orphan 1): involved in, IEA; IBA
- ufl1 (UFM1-specific ligase 1): involved in, ISS
- atr (ATR checkpoint kinase): involved in, IBA
- tp53bp1 (tumor protein p53 binding protein, 1): involved in, IBA
- tp53 (tumor protein p53): acts upstream of or within, IMP PMID:15630097
- usp28 (ubiquitin specific peptidase 28): involved in, IBA
- atm (ATM serine/threonine kinase): acts upstream of or within, IDA PMID:15235110 | involved in, IBA; IEA

Genes annotated directly: involved in, IEA (6):
- eif2ak4 (eukaryotic translation initiation factor 2 alpha kinase 4)
- atrip (ATR interacting protein)
- rad9b (RAD9 checkpoint clamp component B)
- rad9a (RAD9 checkpoint clamp component A)
- rad17 (RAD17 checkpoint clamp loader component)
- chek1 (checkpoint kinase 1)

Further genes annotated to more specific terms (14):
- ticrr (TopBP1-interacting, checkpoint, and replication regulator)
- ccnd1 (cyclin D1)
- nbn (nibrin)
- mus81 (MUS81 structure-specific endonuclease subunit)
- babam1 (BRISC and BRCA1 A complex member 1)
- mrnip (MRN complex interacting protein)
- dtl (denticleless E3 ubiquitin protein ligase adapter)
- tipin (timeless interacting protein)
- mre11a (MRE11 homolog A, double strand break repair nuclease)
- abraxas1 (abraxas 1, BRCA1 A complex subunit)
- topbp1 (DNA topoisomerase II binding protein 1)
- babam2 (BRISC and BRCA1 A complex member 2)
- waca (WW domain containing adaptor with coiled-coil a)
- chek2 (checkpoint kinase 2)
